Organism: Caenorhabditis elegans
Source: Alliance of Genome Resources disease annotations
Evidence codes: IEA electronic annotation

Associated genes (1):
- glt-4 (Amino acid transporter;Putative sodium-dependent excitatory amino acid transporter glt-4): implicated via orthology, IEA based on SLC1A1 (Hsa); IEA based on Slc1a1 (Mmu)

Disease: dicarboxylic aminoaciduria
An amino acid metabolic disorder that is characterized by an excess urinary excretion of aspartate and glutamate acidic amino acids.
Identifier: DOID:0060650
Synonyms: DCBXA; Dicarboxylic amino aciduria; Dicarboxylicamino Aciduria; dicarboxylicaminoaciduria; Glutamate and aspartate transport defect; glutamate-aspartate transport defect
Parent terms: is a autosomal recessive disease; is a intellectual disability; is a Renal Aminoacidurias; is a amino acid metabolic disorder
